microRNA set: cellular response to glucagon stimulus (GO:0071377)
Species: Mus musculus
Database: miEAA, GO Annotations indirect mature

microRNAs (4):
mmu-miR-15a-5p, mmu-miR-340-5p, mmu-miR-34b-5p, mmu-miR-362-5p
